microRNA set: Mapk3
Species: Mus musculus
Database: miEAA, miRTarBase mature

microRNAs (1):
- mmu-miR-15a-5p
